negative regulation of chloride transport (GO:2001226)
Homo sapiens, miEAA, GO Annotations indirect mature

microRNAs (2):
hsa-miR-26b-5p, hsa-miR-98-5p
